Organism: Homo sapiens
Source: Probes & Drugs

Targets (6):
- ALDH1A1 (aldehyde dehydrogenase 1 family member A1): biochemical pActivity 4.4
- CYP2C19 (cytochrome P450 family 2 subfamily C member 19): biochemical pActivity 4.65
- CYP2C9 (cytochrome P450 family 2 subfamily C member 9): biochemical pActivity 4.85
- CYP3A4 (cytochrome P450 family 3 subfamily A member 4): biochemical pActivity 4.85
- KMT2A (lysine methyltransferase 2A): biochemical pActivity 5.6
- MEN1 (menin 1): biochemical pActivity 5.6

Compound: PD227117
